ZNF672 (zinc finger protein 672)
Homo sapiens, ChEA3 tissue library, lymphatic

Content: genes co-expressed with the factor in samples of this tissue

Co-expressed genes (300):
MKNK2, FBRS, SLC12A9, ARHGEF18, USF2, GRK2, OGFR, GMIP, FBXO46, SF3A2, TNK2, SYMPK, ABHD16B, KMT2B, PPP6R2, TRAPPC14, SH2B1, STAG3L5P, BICRA, HTT, FBRSL1, REXO1, CACTIN, MZF1, REPIN1,
AKAP8L, CYBA, SBF1, TLE3, DRD4, LENG8, SIDT2, MTHFR, NSUN5P1, TSC22D4, RPS2, MBD6, FAM53B, CIMAP1B, DOT1L, STK11, CARS2, GATD1, SIPA1, RAPGEF1, WAS, PPP6R1, ANGPTL6, KLC1, FBXO41,
NPIPB11, BTBD2, ZBTB12, KCNC3, MED25, GLI4, KDM4B, DGKQ, FBXO44, FAM78A, AKT2, CARMIL2, NPLOC4, PLCXD1, XRCC3, TRAPPC12, MOGS, ALDH16A1, PHRF1, UPF1, MAP2K2, PPP1R37, LEMD2, SH2B2, NFKB2,
PUS1, AKAP17A, METTL25B, RABL6, DENND4B, ZC3H4, VPS4A, CTBP1, UNKL, MAN2B1, BOP1, POU2AF1, FZR1, ATP13A1, CLCN7, SMARCD2, AMDHD2, XKRX, HDAC10, TMUB1, TCF3, IQSEC1, PTGES2, ARHGAP45, HIP1R,
UAP1L1, CCDC88B, PANK2, OXER1, PRKD2, AP3D1, CAPN15, FBXL6, RNF10, SIRT7, LRP5L, ATP2A3, POLM, TMEM86B, APC2, DUS1L, ZMIZ2, FASTK, MYO9B, ANTKMT, KLF16, KIFC2, PEX6, SMG9, RABEP2,
ATXN7L3, INPPL1, TMEM268, ZNRF2, PRR12, MLLT6, FOXK1, RNASET2, CRTC1, SAMD1, ZXDC, PRAG1, ZNF580, TRIM65, EHBP1L1, QSOX2, MAPK8IP3, LPCAT1, IDUA, ASPSCR1, GET4, SELENOO, SLC66A2, EMC10, SETD1B,
IRF2BP1, HLA-DQA1, ZACN, DGAT1, WDFY4, CSNK1G2, SH3GLB2, SLC15A4, SCAF1, ASPDH, H6PD, KLF13, CD74, HLA-DQB1, NTN3, PGAP6, ANAPC2, AP5B1, JADE2, RAB35, RP11-330H6.5, TYSND1, NLRC5, INTS1, PITPNM1,
KIAA0930, CSK, ARAP1, TEP1, DCAF15, RP11-29H23.6, RNF31, PPP1R3E, PPP2R3B, TUBGCP6, PLEC, PRRC2B, ANKMY1, ARHGEF1, RP11-347C12.12, TMC8, BAG6, MRNIP, RFX1, URGCP, USP19, SLC35E2B, KLHDC4, WASH6P, SEC16A,
ANKRD33B, SRRM2, SNRNP70, ZC3H18, CDK13, TYMP, CPNE5, ZBTB7A, CCM2, DCAF8, SYVN1, ZNF598, ABHD8, AC004980.7, STK40, RASAL3, NEK6, POLRMT, INO80E, STX1B, PILRB, HLA-DOA, ABHD17A, VARS1, ZNF865,
ZNF296, MTA1, PAOX, WDR91, ZZEF1, STAG3L1, CIITA, TATDN2, ENTR1, FSCN2, PLXNA3, TMEM150B, CAPN14, PELP1, CIC, RAB11FIP4, DGKD, CBX4, HLA-DPB1, DNHD1, STAT6, U2AF2, CD19, UNC93B1, CD22,
ZDHHC18, KMT2D, LARGE2, BRF1, TMEM259, NAGPA, HCG4P11, ZBTB7B, CBLN3, ATG4D, GIGYF1, MIB2, TRIM41, LRCH4, PMS2CL, GAA, CAPN10, IRAK1, RETREG2, WIPI2, FGD2, RELL2, ZFPM1, ACSS1, ASXL1,
SLC38A10, WNT10A, ZNF787, MAP4K2, CCDC106, SLC38A9, NADK, BBS5, FLOT2, RFTN1, LYL1, SUGP2, TRIM66, HGH1, ACAP3, ASB1, TPGS1, MTG2, PRRC2A, FBXO10, INTS15, PLD4, MAP3K10, CYB561A3, GRK6
